PSORS1C1 (Homo sapiens): relations recorded in curated interaction databases

PSORS1C1 interacts with FAM168A (IntAct/BioGRID) [PMID 32296183].